# Heat shock protein 40/dnaj co-chaperones (HSP40)

Organism: Drosophila melanogaster
Source: FlyBase gene groups

Members (42):
CG43322, CG7130, CG8531, wus, CG10565, CG7387, Sec63, DnaJ-60, DnaJ-H, P58IPK, CG7872, CG3061, CG11035, CG10375, CG5001, Tpr2, CG2790, CG32727, CG32640, CG8476, CG2887, CG12020, Dph4, CG17187, l(3)80Fg,
Droj2, DnaJ-1, CG6693, Csp, CG7556, CG5504, CG32641, Hsc20, aux, mrj, CG7133, CG30156, CG14650, shv, CG7394, jdp, Rme-8

Identifier: FBgg0000504
Parent terms: subgroup of Heat shock proteins (HSP)
